Gm5113
Mus musculus, miEAA, miRTarBase mature

microRNAs (10):
mmu-miR-3064-5p, mmu-miR-3089-5p, mmu-miR-3092-3p, mmu-miR-3085-3p, mmu-miR-24-3p, mmu-miR-3106-5p, mmu-miR-1195, mmu-miR-3961, mmu-miR-546, mmu-miR-1188-5p
